Organism: Canis lupus familiaris
Source: Gene Ontology annotations
Aspect: molecular function
Evidence codes: IEA electronic annotation

Genes annotated directly: enables, IEA (4):
HDAC1, HDAC3, HDAC2, HDAC8

GO term: histone decrotonylase activity
Catalysis of the reaction: H2O + N6-(2E)-butenoyl-L-lysyl-[histone] = (2E)-2-butenoate + L-lysyl-[histone].
Identifier: GO:0160009
Parent terms: is a histone modifying activity; is a protein decrotonylase activity
